Phenotype: Hyperkeratotic papule
Species: Homo sapiens
Database: Human Phenotype Ontology gene annotations
Description: A circumscribed, solid elevation of skin with no visible fluid, varying in size from a pinhead to less than 10mm in diameter at the widest point that is composed of localized hyperkeratosis (the latter may be demonstrated histopathologically).
Identifier: HP:0045059
Parent terms: is a Hyperkeratosis; is a Papule

Genes with this phenotype in their diseases (17):
- CCDC91 (coiled-coil domain containing 91): Acrokeratoelastoidosis of Costa (ORPHA:38, very frequent)
- PSENEN (presenilin enhancer, gamma-secretase subunit): Dowling-Degos disease (ORPHA:79145, occasional)
- COL7A1 (collagen type VII alpha 1 chain): Localized dystrophic epidermolysis bullosa, pretibial form (ORPHA:79410, occasional)
- KRT1 (keratin 1): ichthyosis hystrix of Curth-Macklin (OMIM:146590, 5/5)
- MBTPS2 (membrane bound transcription factor peptidase, site 2): Keratosis follicularis spinulosa decalvans (ORPHA:2340, frequent)
- GJB2 (gap junction protein beta 2): Knuckle pads-leukonychia-sensorineural deafness-palmoplantar hyperkeratosis syndrome (ORPHA:2698, occasional)
- GJB6 (gap junction protein beta 6): Hidrotic ectodermal dysplasia (ORPHA:189, occasional)
- KRT5 (keratin 5): Epidermolysis bullosa simplex with mottled pigmentation (ORPHA:79397, frequent); Dowling-Degos disease (ORPHA:79145, occasional)
- ATP2A2 (ATPase sarcoplasmic/endoplasmic reticulum Ca2+ transporting 2): Darier disease (ORPHA:218, very frequent)
- KRT14 (keratin 14): Epidermolysis bullosa simplex with mottled pigmentation (ORPHA:79397, frequent)
- POFUT1 (protein O-fucosyltransferase 1): Dowling-Degos disease 2 (OMIM:615327, occasional); Dowling-Degos disease (ORPHA:79145, occasional)
- LRP1 (LDL receptor related protein 1): Keratosis follicularis spinulosa decalvans (ORPHA:2340, frequent); Atrophoderma vermiculata (ORPHA:79100, frequent)
- ENPP1 (ectonucleotide pyrophosphatase/phosphodiesterase 1): hypopigmentation-punctate palmoplantar keratoderma syndrome (OMIM:615522, 1/1)
- COL14A1 (collagen type XIV alpha 1 chain): Punctate palmoplantar keratoderma type 1 (ORPHA:79501, very frequent)
- AAGAB (alpha and gamma adaptin binding protein): Punctate palmoplantar keratoderma type 1 (ORPHA:79501, very frequent)
- SAT1 (spermidine/spermine N1-acetyltransferase 1): Keratosis follicularis spinulosa decalvans (ORPHA:2340, frequent)
- POGLUT1 (protein O-glucosyltransferase 1): Dowling-Degos disease (ORPHA:79145, occasional)
